GO term: negative regulation of cytokinesis
Species: Homo sapiens
Database: Gene Ontology annotations
Description: Any process that stops, prevents, or reduces the frequency, rate or extent of the division of the cytoplasm of a cell, and its separation into two daughter cells.
Identifier: GO:0032466
Synonyms: down regulation of cytokinesis; down-regulation of cytokinesis; downregulation of cytokinesis
Parent terms: is a negative regulation of cell cycle process; is a regulation of cytokinesis; is a negative regulation of cell division
Regulates: negatively regulates cytokinesis
Aspect: biological process
Evidence codes: IEA electronic annotation; IMP mutant phenotype; ISS sequence or structural similarity

Genes annotated directly (6):
- E2F8 (E2F transcription factor 8): involved in, ISS; IEA
- ZFYVE19 (zinc finger FYVE-type containing 19): involved in, IMP PMID:24814515
- AURKB (aurora kinase B): involved in, ISS
- CHMP4C (charged multivesicular body protein 4C): involved in, IMP PMID:22422861; IMP PMID:24814515
- VPS4A (vacuolar protein sorting 4 homolog A): involved in, IMP PMID:24814515
- E2F7 (E2F transcription factor 7): involved in, ISS; IEA
